Organism: Mus musculus
Source: CellMarker 2.0
Tissue: Undefined
Condition: normal

Marker genes (4):
- Fcgr2b (Fc receptor, IgG, low affinity IIb): reported as CD32; company (PMID )
- Fcgr3 (Fc receptor, IgG, low affinity III): reported as CD16; company (PMID )
- Itgam (integrin alpha M): company (PMID )
- Ly6g (lymphocyte antigen 6 family member G): experiment (PMID 32987028)

Cell type: Granulocyte, Undefined
Cell Ontology: CL:0000094
Papers: Cell-autonomous hepatocyte-specific GP130 signaling is sufficient to trigger a robust innate immune response in mice. Journal of hepatology 2020 (PMID 32987028)
